rixosome complex
Arabidopsis thaliana, Gene Ontology annotations

A conserved RNA endonuclease complex required for spreading and epigenetic inheritance of heterochromatin. The rixosome contains six unique subunits: three structural subunits (Crb3, Rix1, and Ipi1) which form the core of the complex, and three catalytic subunits (the endonuclease Las1, the polynucleotide kinase Grc3, and the AAA-type ATPase Mdn1), which are involved in the processing of ribosomal RNA precursors. All subunits are essential for viability and are conserved from yeast to mammals, including humans.

Identifier: GO:0120330
Parent terms: is a endoribonuclease complex
Aspect: cellular component
Evidence codes: IBA biological aspect of ancestor

Genes annotated directly (1):
- RID3 (Transducin/WD40 repeat-like superfamily protein): part of, IBA
